Eosinophilia
Homo sapiens, Enrichr library Jensen DISEASES

Set type: genes associated with a disease
Resource: http://diseases.jensenlab.org/

Genes (66):
ALB ATP12A ATP4A CCL11 CCL17 CCL22 CCL24 CCL26 CCL3 CCL7 CCR3 CD4 CD40LG CD79A CD86 CD8A CHIA CHIC2 CLC CSF2 CXCL8 CYSLTR1 DOCK8 EPX ETV6
FGFR1 FIP1L1 FLNC FOXP3 GATA3 HSPG2 ICAM1 IFNG IL10 IL13 IL17A IL2 IL25 IL3 IL33 IL33R IL4 IL5 IL5RA IL6 IL9 ITGAM ITGAX KIT MS4A2
MYH11 PCLAF PDGFRA PDGFRB PMCH POSTN PTGDR2 RNASE2 RNASE3 STAT6 TBX21 TGFB1 TNF TSLP VCAM1 ZMYM2
